# type II transforming growth factor beta receptor binding

Organism: Homo sapiens
Source: Harmonizome dataset GO Molecular Function Annotations 2023
Set type: molecular function
Association: gene-molecular function associations from curated gene annotations
Measurement: association by literature curation

Interacting selectively and non-covalently with a type II transforming growth factor beta receptor. (Gene Ontology, GO_0005114)

Genes (9):
ENG, AMH, TGFB1, TGFBR1, TGFBR3, TGFB2, TGFB3, LRG1, BAMBI

Link: http://amigo.geneontology.org/amigo/term/GO:0005114
